Ferguson-Smith tumor
Homo sapiens, Rat Genome Database disease ontology annotations

Identifier: DOID:5585
Synonyms: epithelioma, self-healing squamous, 1; ESS1; familial keratoacanthoma; Ferguson-Smith type epithelioma; MSSE; multiple self-healing epithelioma of Ferguson-Smith
Parent terms: is a keratoacanthoma
Evidence codes: EXP inferred from experiment; IAGP association of genotype and phenotype

Genes annotated directly (1):
- TGFBR1 (transforming growth factor beta receptor 1): EXP from CTD PMID:21358634; IAGP from OMIM; IAGP from ClinVar PMID:10025408; 10 more
